# lateral cord neuron

Organism: Drosophila melanogaster
Source: Alliance of Genome Resources curated wild-type expression

Neuron that develops from a precursor found in the embryonic lateral cord.

Genes expressed here (315):
- Ace (Acetylcholine esterase): (embryonic stage 15, RNA in situ); (embryonic stage 14, RNA in situ); 2 more
- Acf (ATP-dependent chromatin assembly factor large subunit): (embryonic stage 15, RNA in situ); (embryonic stage 13, RNA in situ); 4 more
- acj6: (embryonic stage 13, RNA in situ); (embryonic stage 16, RNA in situ); 2 more
- Acn: (embryonic stage 11, RNA in situ); (embryonic stage 12, RNA in situ)
- Ada3: (embryonic stage 11, RNA in situ); (embryonic stage 12, RNA in situ)
- ADD1: (embryonic stage 11, RNA in situ); (embryonic stage 12, RNA in situ)
- Agps: (embryonic stage 15, RNA in situ); (embryonic stage 13, RNA in situ); 2 more
- Alh (Alhambra): (embryonic stage 13, RNA in situ); (embryonic stage 14, RNA in situ); 2 more
- aln (allnighter): (embryonic stage 14, RNA in situ); (embryonic stage 16, RNA in situ); 2 more
- Ama: (embryonic stage 12, RNA in situ); (embryonic stage 11, RNA in situ)
- amon (amontillado): (embryonic stage 16, RNA in situ); (embryonic stage 14, RNA in situ); 2 more
- Amy-d: (embryonic stage 15, RNA in situ); (embryonic stage 13, RNA in situ); 2 more
- Amy-p: (embryonic stage 14, RNA in situ); (embryonic stage 13, RNA in situ); 2 more
- Antp: (embryonic stage 16, RNA in situ); (embryonic stage 13, RNA in situ); 4 more
- Aos1: (embryonic stage 16, RNA in situ); (embryonic stage 13, RNA in situ); 2 more
- AOX1: (embryonic stage 13, RNA in situ); (embryonic stage 16, RNA in situ); 2 more
- ap: (embryonic stage 16, RNA in situ); (embryonic stage 15, RNA in situ); 2 more
- Argk1: (embryonic stage 12, RNA in situ); (embryonic stage 11, RNA in situ)
- Arl8: (embryonic stage 14, RNA in situ); (embryonic stage 15, RNA in situ); 2 more
- Arp1: (embryonic stage 13, RNA in situ); (embryonic stage 16, RNA in situ); 2 more
- Atu: (embryonic stage 11, RNA in situ); (embryonic stage 12, RNA in situ)
- babos: (embryonic stage 14, RNA in situ); (embryonic stage 13, RNA in situ); 2 more
- Bap111: (embryonic stage 11, RNA in situ); (embryonic stage 12, RNA in situ)
- Bap60: (embryonic stage 13, RNA in situ); (embryonic stage 16, RNA in situ); 2 more
- barr: (embryonic stage 12, RNA in situ); (embryonic stage 11, RNA in situ)
- BCL7-like (BCL7-like): (embryonic stage 15, RNA in situ); (embryonic stage 13, RNA in situ); 2 more
- BEAF-32: (embryonic stage 11, RNA in situ); (embryonic stage 12, RNA in situ); 4 more
- beat-IIIc: (embryonic stage 13, RNA in situ); (embryonic stage 14, RNA in situ); 2 more
- bora: (embryonic stage 12, RNA in situ); (embryonic stage 11, RNA in situ)
- brat: (embryonic stage 11, RNA in situ); (embryonic stage 12, RNA in situ)
- Brd7-9: (embryonic stage 11, RNA in situ); (embryonic stage 12, RNA in situ)
- brk: (embryonic stage 11, RNA in situ); (embryonic stage 12, RNA in situ)
- bru3: (embryonic stage 13, RNA in situ); (embryonic stage 16, RNA in situ); 2 more
- bsk (basket): (embryonic stage 13, RNA in situ); (embryonic stage 16, RNA in situ); 2 more
- Bub3 (Bub3): (embryonic stage 11, RNA in situ); (embryonic stage 12, RNA in situ)
- Bx: (embryonic stage 15, RNA in situ); (embryonic stage 16, RNA in situ); 2 more
- Cad74A: (embryonic stage 11, RNA in situ); (embryonic stage 12, RNA in situ)
- Cam: (embryonic stage 14, RNA in situ); (embryonic stage 16, RNA in situ); 2 more
- cas: (embryonic stage 13, RNA in situ); (embryonic stage 14, RNA in situ); 4 more
- CASK: (embryonic stage 15, RNA in situ); (embryonic stage 13, RNA in situ); 4 more
- cathD (cathepsin D): (embryonic stage 12, RNA in situ); (embryonic stage 11, RNA in situ)
- Cdk1: (embryonic stage 15, RNA in situ); (embryonic stage 16, RNA in situ); 2 more
- Cdk2: (embryonic stage 12, RNA in situ); (embryonic stage 11, RNA in situ)
- Cen: (embryonic stage 15, RNA in situ); (embryonic stage 13, RNA in situ); 2 more
- CenG1A: (embryonic stage 11, RNA in situ); (embryonic stage 12, RNA in situ)
- CG11122: (embryonic stage 16, RNA in situ); (embryonic stage 13, RNA in situ); 4 more
- CG11317: (embryonic stage 14, RNA in situ); (embryonic stage 16, RNA in situ); 2 more
- CG11504: (embryonic stage 16, RNA in situ); (embryonic stage 15, RNA in situ); 2 more
- CG12592: (embryonic stage 15, RNA in situ); (embryonic stage 16, RNA in situ); 2 more
- CG12708: (embryonic stage 12, RNA in situ); (embryonic stage 14, RNA in situ); 4 more
- CG13912: (embryonic stage 12, RNA in situ); (embryonic stage 11, RNA in situ)
- CG13920: (embryonic stage 16, RNA in situ); (embryonic stage 15, RNA in situ); 2 more
- CG13928: (embryonic stage 13, RNA in situ); (embryonic stage 16, RNA in situ); 2 more
- CG14042: (embryonic stage 16, RNA in situ); (embryonic stage 13, RNA in situ); 4 more
- CG1416: (embryonic stage 12, RNA in situ); (embryonic stage 11, RNA in situ)
- CG14314: (embryonic stage 13, RNA in situ); (embryonic stage 15, RNA in situ); 2 more
- CG14722: (embryonic stage 12, RNA in situ); (embryonic stage 11, RNA in situ)
- CG14868: (embryonic stage 13, RNA in situ); (embryonic stage 14, RNA in situ); 2 more
- CG15765: (embryonic stage 16, RNA in situ); (embryonic stage 13, RNA in situ); 2 more
- CG1622: (embryonic stage 11, RNA in situ); (embryonic stage 12, RNA in situ)
- CG2656: (embryonic stage 16, RNA in situ); (embryonic stage 13, RNA in situ); 2 more
- CG2865: (embryonic stage 16, RNA in situ); (embryonic stage 13, RNA in situ); 2 more
- CG30116: (embryonic stage 13, RNA in situ); (embryonic stage 16, RNA in situ); 2 more
- CG31122: (embryonic stage 11, RNA in situ); (embryonic stage 12, RNA in situ)
- CG31221: (embryonic stage 14, RNA in situ); (embryonic stage 13, RNA in situ); 2 more
- CG31365: (embryonic stage 12, RNA in situ); (embryonic stage 11, RNA in situ)
- CG31663: (embryonic stage 16, RNA in situ); (embryonic stage 13, RNA in situ); 2 more
- CG3176 (uncharacterized protein): (embryonic stage 13, RNA in situ); (embryonic stage 16, RNA in situ); 2 more
- CG32066: (embryonic stage 11, RNA in situ); (embryonic stage 12, RNA in situ)
- CG32204 (uncharacterized protein): (embryonic stage 13, RNA in situ); (embryonic stage 15, RNA in situ); 2 more
- CG32817: (embryonic stage 16, RNA in situ); (embryonic stage 13, RNA in situ); 2 more
- CG32982: (embryonic stage 13, RNA in situ); (embryonic stage 15, RNA in situ); 2 more
- CG3408: (embryonic stage 12, RNA in situ); (embryonic stage 11, RNA in situ)
- CG34155: (embryonic stage 15, RNA in situ); (embryonic stage 16, RNA in situ); 2 more
- CG3430: (embryonic stage 13, RNA in situ); (embryonic stage 14, RNA in situ); 2 more
- CG3436: (embryonic stage 12, RNA in situ); (embryonic stage 11, RNA in situ)
- CG3618: (embryonic stage 16, RNA in situ); (embryonic stage 15, RNA in situ); 2 more
- CG3625: (embryonic stage 15, RNA in situ); (embryonic stage 16, RNA in situ); 2 more
- CG3792: (embryonic stage 16, RNA in situ); (embryonic stage 13, RNA in situ); 2 more
- CG4213: (embryonic stage 15, RNA in situ); (embryonic stage 14, RNA in situ); 2 more
- CG42232: (embryonic stage 13, RNA in situ); (embryonic stage 16, RNA in situ); 2 more
- CG42673: (embryonic stage 14, RNA in situ); (embryonic stage 15, RNA in situ); 2 more
- CG42724: (embryonic stage 11, RNA in situ); (embryonic stage 12, RNA in situ)
- CG42748: (embryonic stage 16, RNA in situ); (embryonic stage 15, RNA in situ); 4 more
- CG43066: (embryonic stage 13, RNA in situ); (embryonic stage 14, RNA in situ); 2 more
- CG43693: (embryonic stage 15, RNA in situ); (embryonic stage 14, RNA in situ); 2 more
- CG45075: (embryonic stage 13, RNA in situ); (embryonic stage 11, RNA in situ); 4 more
- CG4612: (embryonic stage 15, RNA in situ); (embryonic stage 14, RNA in situ); 2 more
- CG5235: (embryonic stage 16, RNA in situ); (embryonic stage 15, RNA in situ); 2 more
- CG5641: (embryonic stage 11, RNA in situ); (embryonic stage 12, RNA in situ)
- CG6044: (embryonic stage 14, RNA in situ); (embryonic stage 15, RNA in situ); 2 more
- CG6329: (embryonic stage 14, RNA in situ); (embryonic stage 16, RNA in situ); 2 more
- CG6693: (embryonic stage 11, RNA in situ); (embryonic stage 12, RNA in situ)
- CG6791: (embryonic stage 11, RNA in situ); (embryonic stage 16, RNA in situ); 4 more
- CG7379: (embryonic stage 11, RNA in situ); (embryonic stage 12, RNA in situ)
- CG8142 (uncharacterized protein): (embryonic stage 15, RNA in situ); (embryonic stage 13, RNA in situ); 2 more
- CG8478: (embryonic stage 12, RNA in situ); (embryonic stage 11, RNA in situ)
- CG8654 (uncharacterized protein): (embryonic stage 14, RNA in situ); (embryonic stage 16, RNA in situ); 2 more
- CG8861: (embryonic stage 14, RNA in situ); (embryonic stage 15, RNA in situ); 2 more
- CG9135 (uncharacterized protein): (embryonic stage 13, RNA in situ); (embryonic stage 15, RNA in situ); 2 more
- CG9588: (embryonic stage 12, RNA in situ); (embryonic stage 11, RNA in situ)
- CG9992: (embryonic stage 15, RNA in situ); (embryonic stage 14, RNA in situ); 2 more
- chn: (embryonic stage 12, RNA in situ); (embryonic stage 15, RNA in situ); 4 more
- comm: (embryonic stage 14, RNA in situ); (embryonic stage 15, RNA in situ); 2 more
- Ctps: (embryonic stage 16, RNA in situ); (embryonic stage 14, RNA in situ); 2 more
- Ctr9: (embryonic stage 11, RNA in situ); (embryonic stage 12, RNA in situ)
- CycB3: (embryonic stage 14, RNA in situ); (embryonic stage 16, RNA in situ); 2 more
- CycE: (embryonic stage 15, RNA in situ); (embryonic stage 13, RNA in situ); 2 more
- Cyt-c-p: (embryonic stage 14, RNA in situ); (embryonic stage 15, RNA in situ); 2 more
- D: (embryonic stage 14, RNA in situ); (embryonic stage 12, RNA in situ); 4 more
- dac: (embryonic stage 13, RNA in situ); (embryonic stage 15, RNA in situ); 2 more
- Dap160: (embryonic stage 12, RNA in situ); (embryonic stage 11, RNA in situ)
- DAT: (embryonic stage 16, RNA in situ); (embryonic stage 15, RNA in situ); 2 more
- dbo: (embryonic stage 13, RNA in situ); (embryonic stage 14, RNA in situ); 4 more
- dco: (embryonic stage 15, RNA in situ); (embryonic stage 14, RNA in situ); 2 more
- Delta: (embryonic stage 11, RNA in situ); (embryonic stage 12, RNA in situ)
- Diap1: (embryonic stage 11, RNA in situ); (embryonic stage 12, RNA in situ)
- dpa: (embryonic stage 15, RNA in situ); (embryonic stage 13, RNA in situ); 4 more
- dpn: (embryonic stage 12, RNA in situ); (embryonic stage 13, RNA in situ); 4 more
- Dr: (embryonic stage 15, RNA in situ); (embryonic stage 16, RNA in situ); 2 more
- drongo: (embryonic stage 15, RNA in situ); (embryonic stage 13, RNA in situ); 2 more
- dUTPase: (embryonic stage 13, RNA in situ); (embryonic stage 15, RNA in situ); 2 more
- E(spl)mbeta-HLH: (embryonic stage 14, RNA in situ); (embryonic stage 16, RNA in situ); 4 more
- E2f1: (embryonic stage 12, RNA in situ); (embryonic stage 11, RNA in situ)
- E2f2: (embryonic stage 13, RNA in situ); (embryonic stage 14, RNA in situ); 2 more
- egl: (embryonic stage 16, RNA in situ); (embryonic stage 13, RNA in situ); 2 more
- en: (embryonic stage 15, RNA in situ); (embryonic stage 14, RNA in situ); 2 more
- Etl1: (embryonic stage 12, RNA in situ); (embryonic stage 11, RNA in situ)
- Ets65A: (embryonic stage 14, RNA in situ); (embryonic stage 16, RNA in situ); 2 more
- exd: (embryonic stage 13, RNA in situ); (embryonic stage 16, RNA in situ); 2 more
- exex (extra-extra): (embryonic stage 13, RNA in situ); (embryonic stage 16, RNA in situ); 2 more
- fd96Cb: (embryonic stage 15, RNA in situ); (embryonic stage 16, RNA in situ); 2 more
- feo: (embryonic stage 15, RNA in situ); (embryonic stage 14, RNA in situ); 2 more
- frj: (embryonic stage 13, RNA in situ); (embryonic stage 16, RNA in situ); 2 more
- Gabat: (embryonic stage 14, RNA in situ); (embryonic stage 13, RNA in situ); 2 more
- Gad1 (Glutamic acid decarboxylase 1): (embryonic stage 13, RNA in situ); (embryonic stage 15, RNA in situ); 2 more
- Gbeta5: (embryonic stage 13, RNA in situ); (embryonic stage 14, RNA in situ); 2 more
- gcm: (embryonic stage 16, RNA in situ); (embryonic stage 14, RNA in situ); 2 more
- Gcn5 (Gcn5 acetyltransferase): (embryonic stage 12, RNA in situ); (embryonic stage 11, RNA in situ)
- Gcna: (embryonic stage 12, RNA in situ); (embryonic stage 11, RNA in situ)
- Gdi: (embryonic stage 15, RNA in situ); (embryonic stage 13, RNA in situ); 4 more
- Ge-1: (embryonic stage 12, RNA in situ); (embryonic stage 11, RNA in situ)
- gkt: (embryonic stage 13, RNA in situ); (embryonic stage 14, RNA in situ); 2 more
- Gnf1: (embryonic stage 11, RNA in situ); (embryonic stage 12, RNA in situ)
- hd: (embryonic stage 12, RNA in situ); (embryonic stage 11, RNA in situ)
- hebe: (embryonic stage 15, RNA in situ); (embryonic stage 14, RNA in situ); 2 more
- HGTX: (embryonic stage 11, RNA in situ); (embryonic stage 12, RNA in situ)
- Hip14: (embryonic stage 12, RNA in situ); (embryonic stage 11, RNA in situ)
- homer: (embryonic stage 12, RNA in situ); (embryonic stage 11, RNA in situ)
- Hou: (embryonic stage 15, RNA in situ); (embryonic stage 14, RNA in situ); 2 more
- Hsp27: (embryonic stage 13, RNA in situ); (embryonic stage 16, RNA in situ); 2 more
- ImpL2: (embryonic stage 12, RNA in situ); (embryonic stage 11, RNA in situ)
- IntS4: (embryonic stage 14, RNA in situ); (embryonic stage 13, RNA in situ); 2 more
- Iswi: (embryonic stage 13, RNA in situ); (embryonic stage 16, RNA in situ); 2 more
- kat-60L1: (embryonic stage 13, RNA in situ); (embryonic stage 16, RNA in situ); 2 more
- Klp61F: (embryonic stage 15, RNA in situ); (embryonic stage 16, RNA in situ); 4 more
- Klp67A: (embryonic stage 13, RNA in situ); (embryonic stage 15, RNA in situ); 2 more
- klu: (embryonic stage 15, RNA in situ); (embryonic stage 16, RNA in situ); 2 more
- kn (knot): (embryonic stage 16, RNA in situ); (embryonic stage 15, RNA in situ); 4 more
- Kr-h1 (Kruppel homolog 1): (embryonic stage 14, RNA in situ); (embryonic stage 12, RNA in situ); 4 more
- ktub: (embryonic stage 16, RNA in situ); (embryonic stage 13, RNA in situ); 2 more
- kuk: (embryonic stage 11, RNA in situ); (embryonic stage 12, RNA in situ)
- l(3)05822: (embryonic stage 16, RNA in situ); (embryonic stage 14, RNA in situ); 2 more
- l(3)neo38: (embryonic stage 13, RNA in situ); (embryonic stage 11, RNA in situ); 4 more
- Lmx1a: (embryonic stage 14, RNA in situ); (embryonic stage 15, RNA in situ); 4 more
- loqs: (embryonic stage 12, RNA in situ); (embryonic stage 11, RNA in situ)
- Lpin: (embryonic stage 12, RNA in situ); (embryonic stage 11, RNA in situ)
- Lrch: (embryonic stage 14, RNA in situ); (embryonic stage 16, RNA in situ); 2 more
- Lrp4: (embryonic stage 15, RNA in situ); (embryonic stage 13, RNA in situ); 2 more
- M1BP: (embryonic stage 11, RNA in situ); (embryonic stage 12, RNA in situ)
- Mad1: (embryonic stage 12, RNA in situ); (embryonic stage 11, RNA in situ)
- mad2: (embryonic stage 14, RNA in situ); (embryonic stage 13, RNA in situ); 2 more
- Map60: (embryonic stage 15, RNA in situ); (embryonic stage 11, RNA in situ); 4 more
- mars: (embryonic stage 14, RNA in situ); (embryonic stage 15, RNA in situ); 2 more
- Mcm2: (embryonic stage 13, RNA in situ); (embryonic stage 16, RNA in situ); 2 more
- Mcm3 (Minichromosome maintenance 3): (embryonic stage 14, RNA in situ); (embryonic stage 12, RNA in situ); 4 more
- Mcm5: (embryonic stage 13, RNA in situ); (embryonic stage 16, RNA in situ); 2 more
- Mcm7: (embryonic stage 14, RNA in situ); (embryonic stage 15, RNA in situ); 2 more
- MCPH1: (embryonic stage 11, RNA in situ); (embryonic stage 12, RNA in situ)
- mei-38: (embryonic stage 12, RNA in situ); (embryonic stage 11, RNA in situ)
- melt: (embryonic stage 13, RNA in situ); (embryonic stage 15, RNA in situ); 2 more
- metro: (embryonic stage 12, RNA in situ); (embryonic stage 11, RNA in situ)
- Mgat2: (embryonic stage 11, RNA in situ); (embryonic stage 12, RNA in situ)
- Mink: (embryonic stage 12, RNA in situ); (embryonic stage 14, RNA in situ); 4 more
- miple1: (embryonic stage 14, RNA in situ); (embryonic stage 16, RNA in situ); 4 more
- mira: (embryonic stage 15, RNA in situ); (embryonic stage 11, RNA in situ); 4 more
- Mnt: (embryonic stage 11, RNA in situ); (embryonic stage 12, RNA in situ)
- Mob4: (embryonic stage 12, RNA in situ); (embryonic stage 11, RNA in situ)
- moody (moody): (embryonic stage 16, RNA in situ); (embryonic stage 15, RNA in situ); 2 more
- mor: (embryonic stage 12, RNA in situ); (embryonic stage 11, RNA in situ)
- Ms: (embryonic stage 14, RNA in situ); (embryonic stage 15, RNA in situ); 2 more
- msps: (embryonic stage 12, RNA in situ); (embryonic stage 11, RNA in situ)
- NaPi-III: (embryonic stage 16, RNA in situ); (embryonic stage 14, RNA in situ); 2 more
- Nasp: (embryonic stage 15, RNA in situ); (embryonic stage 13, RNA in situ); 2 more
- ncd: (embryonic stage 14, RNA in situ); (embryonic stage 16, RNA in situ); 2 more
- Nek2: (embryonic stage 16, RNA in situ); (embryonic stage 15, RNA in situ); 2 more
- nerfin-1 (nervous fingers 1): (embryonic stage 11, RNA in situ); (embryonic stage 12, RNA in situ)
- NetA: (embryonic stage 16, RNA in situ); (embryonic stage 13, RNA in situ); 2 more
- NetB: (embryonic stage 13, RNA in situ); (embryonic stage 16, RNA in situ); 4 more
- neur: (embryonic stage 14, RNA in situ); (embryonic stage 11, RNA in situ); 4 more
- Nhe2: (embryonic stage 11, RNA in situ); (embryonic stage 12, RNA in situ)
- Nmdar1: (embryonic stage 16, RNA in situ); (embryonic stage 15, RNA in situ); 2 more
- Not1: (embryonic stage 11, RNA in situ); (embryonic stage 12, RNA in situ)
- Nplp1: (embryonic stage 14, RNA in situ); (embryonic stage 13, RNA in situ); 2 more
- nrv3 (nervana 3): (embryonic stage 13, RNA in situ); (embryonic stage 15, RNA in situ); 2 more
- nub: (embryonic stage 16, RNA in situ); (embryonic stage 14, RNA in situ); 2 more
- Nup62: (embryonic stage 16, RNA in situ); (embryonic stage 14, RNA in situ); 2 more
- nvy: (embryonic stage 13, RNA in situ); (embryonic stage 14, RNA in situ); 2 more
- nwk: (embryonic stage 14, RNA in situ); (embryonic stage 16, RNA in situ); 2 more
- Obp44a: (embryonic stage 16, RNA in situ); (embryonic stage 14, RNA in situ); 2 more
- Oli: (embryonic stage 15, RNA in situ); (embryonic stage 11, RNA in situ); 4 more
- Orc2: (embryonic stage 16, RNA in situ); (embryonic stage 15, RNA in situ); 2 more
- Orc4: (embryonic stage 14, RNA in situ); (embryonic stage 16, RNA in situ); 2 more
- phyl: (embryonic stage 16, RNA in situ); (embryonic stage 15, RNA in situ); 2 more
- pita (pita): (embryonic stage 16, RNA in situ); (embryonic stage 15, RNA in situ); 4 more
- Pitslre: (embryonic stage 16, RNA in situ); (embryonic stage 12, RNA in situ); 4 more
- Poc1: (embryonic stage 13, RNA in situ); (embryonic stage 16, RNA in situ); 4 more
- pod1: (embryonic stage 14, RNA in situ); (embryonic stage 16, RNA in situ); 4 more
- Pop2: (embryonic stage 11, RNA in situ); (embryonic stage 12, RNA in situ)
- Proc: (embryonic stage 13, RNA in situ); (embryonic stage 16, RNA in situ); 2 more
- pros: (embryonic stage 11, RNA in situ); (embryonic stage 12, RNA in situ)
- Prp16: (embryonic stage 11, RNA in situ); (embryonic stage 12, RNA in situ)
- Prp40: (embryonic stage 12, RNA in situ); (embryonic stage 11, RNA in situ)
- Ptp69D: (embryonic stage 15, RNA in situ); (embryonic stage 12, RNA in situ); 4 more
- Ptx1: (embryonic stage 16, RNA in situ); (embryonic stage 14, RNA in situ); 2 more
- Rab2: (embryonic stage 14, RNA in situ); (embryonic stage 16, RNA in situ); 2 more
- RanGAP: (embryonic stage 12, RNA in situ); (embryonic stage 11, RNA in situ)
- rau: (embryonic stage 14, RNA in situ); (embryonic stage 13, RNA in situ); 2 more
- Rbp6: (embryonic stage 15, RNA in situ); (embryonic stage 14, RNA in situ); 2 more
- Rcc1: (embryonic stage 14, RNA in situ); (embryonic stage 16, RNA in situ); 2 more
- REG: (embryonic stage 11, RNA in situ); (embryonic stage 12, RNA in situ)
- repo: (embryonic stage 11, RNA in situ); (embryonic stage 12, RNA in situ); 4 more
- RfC4: (embryonic stage 15, RNA in situ); (embryonic stage 16, RNA in situ); 2 more
- RhoGAP71E: (embryonic stage 12, RNA in situ); (embryonic stage 11, RNA in situ)
- RhoGEF4: (embryonic stage 16, RNA in situ); (embryonic stage 15, RNA in situ); 4 more
- rngo: (embryonic stage 11, RNA in situ); (embryonic stage 12, RNA in situ)
- RnrL: (embryonic stage 13, RNA in situ); (embryonic stage 14, RNA in situ); 4 more
- RnrS: (embryonic stage 13, RNA in situ); (embryonic stage 15, RNA in situ); 2 more
- row: (embryonic stage 11, RNA in situ); (embryonic stage 12, RNA in situ)
- RPA1: (embryonic stage 16, RNA in situ); (embryonic stage 14, RNA in situ); 2 more
- RPA2: (embryonic stage 15, RNA in situ); (embryonic stage 13, RNA in situ); 2 more
- Rpn8: (embryonic stage 15, RNA in situ); (embryonic stage 16, RNA in situ); 2 more
- Rrp1: (embryonic stage 15, RNA in situ); (embryonic stage 16, RNA in situ); 2 more
- rump: (embryonic stage 12, RNA in situ); (embryonic stage 11, RNA in situ)
- rumpel: (embryonic stage 14, RNA in situ); (embryonic stage 16, RNA in situ); 2 more
- run: (embryonic stage 11, RNA in situ); (embryonic stage 12, RNA in situ)
- rux: (embryonic stage 16, RNA in situ); (embryonic stage 15, RNA in situ); 2 more
- salr: (embryonic stage 15, RNA in situ); (embryonic stage 16, RNA in situ); 2 more
- Sap-r (Saposin-related): (embryonic stage 14, RNA in situ); (embryonic stage 16, RNA in situ); 2 more
- sbb: (embryonic stage 11, RNA in situ); (embryonic stage 12, RNA in situ)
- scrt: (embryonic stage 11, RNA in situ); (embryonic stage 12, RNA in situ)
- Sdc: (embryonic stage 16, RNA in situ); (embryonic stage 13, RNA in situ); 2 more
- SerT: (embryonic stage 14, RNA in situ); (embryonic stage 15, RNA in situ); 2 more
- Set: (embryonic stage 11, RNA in situ); (embryonic stage 15, RNA in situ); 4 more
- Set8: (embryonic stage 12, RNA in situ); (embryonic stage 11, RNA in situ)
- Sf3b2: (embryonic stage 14, RNA in situ); (embryonic stage 15, RNA in situ); 2 more
- Sf3b6: (embryonic stage 12, RNA in situ); (embryonic stage 11, RNA in situ)
- Sfmbt: (embryonic stage 12, RNA in situ); (embryonic stage 11, RNA in situ)
- siz: (embryonic stage 11, RNA in situ); (embryonic stage 12, RNA in situ)
- Slbp: (embryonic stage 14, RNA in situ); (embryonic stage 11, RNA in situ); 4 more
- SMC2 (Structural maintenance of chromosomes 2): (embryonic stage 12, RNA in situ); (embryonic stage 11, RNA in situ)
- Smg5: (embryonic stage 12, RNA in situ); (embryonic stage 11, RNA in situ)
- sn: (embryonic stage 14, RNA in situ); (embryonic stage 16, RNA in situ); 2 more
- sna (snail): (embryonic stage 11, RNA in situ); (embryonic stage 12, RNA in situ)
- Snr1: (embryonic stage 11, RNA in situ); (embryonic stage 12, RNA in situ)
- SoxN: (embryonic stage 12, RNA in situ); (embryonic stage 11, RNA in situ)
- SP1173: (embryonic stage 16, RNA in situ); (embryonic stage 15, RNA in situ); 2 more
- SP555: (embryonic stage 16, RNA in situ); (embryonic stage 15, RNA in situ); 4 more
- spidey: (embryonic stage 15, RNA in situ); (embryonic stage 16, RNA in situ); 2 more
- SRPK: (embryonic stage 12, RNA in situ); (embryonic stage 11, RNA in situ)
- Ssdp: (embryonic stage 12, RNA in situ); (embryonic stage 11, RNA in situ)
- stan: (embryonic stage 16, RNA in situ); (embryonic stage 15, RNA in situ); 2 more
- Su(var)205: (embryonic stage 15, RNA in situ); (embryonic stage 13, RNA in situ); 2 more
- Sulf1: (embryonic stage 11, RNA in situ); (embryonic stage 14, RNA in situ); 4 more
- Tbcb: (embryonic stage 14, RNA in situ); (embryonic stage 16, RNA in situ); 2 more
- TER94: (embryonic stage 14, RNA in situ); (embryonic stage 16, RNA in situ); 2 more
- Tet: (embryonic stage 13, RNA in situ); (embryonic stage 15, RNA in situ); 2 more
- Thor: (embryonic stage 13, RNA in situ); (embryonic stage 14, RNA in situ); 2 more
- timeout: (embryonic stage 13, RNA in situ); (embryonic stage 12, RNA in situ); 4 more
- Tmx3: (embryonic stage 14, RNA in situ); (embryonic stage 15, RNA in situ); 4 more
- Toll-6: (embryonic stage 13, RNA in situ); (embryonic stage 14, RNA in situ); 2 more
- toy: (embryonic stage 16, RNA in situ); (embryonic stage 13, RNA in situ); 4 more
- TP53INP: (embryonic stage 16, RNA in situ); (embryonic stage 14, RNA in situ); 2 more
- Traf4: (embryonic stage 12, RNA in situ); (embryonic stage 11, RNA in situ); 4 more
- Trax: (embryonic stage 11, RNA in situ); (embryonic stage 12, RNA in situ)
- Trhn (Tryptophan hydroxylase neuronal): (embryonic stage 13, RNA in situ); (embryonic stage 14, RNA in situ); 2 more
- Trim9: (embryonic stage 13, RNA in situ); (embryonic stage 16, RNA in situ); 4 more
- Ts: (embryonic stage 11, RNA in situ); (embryonic stage 12, RNA in situ)
- TTLL5: (embryonic stage 16, RNA in situ); (embryonic stage 13, RNA in situ); 2 more
- tup: (embryonic stage 14, RNA in situ); (embryonic stage 16, RNA in situ); 2 more
- TwdlT (TweedleT): (embryonic stage 15, RNA in situ); (embryonic stage 14, RNA in situ); 2 more
- twz: (embryonic stage 13, RNA in situ); (embryonic stage 15, RNA in situ); 2 more
- Uba1: (embryonic stage 11, RNA in situ); (embryonic stage 12, RNA in situ)
- uzip: (embryonic stage 12, RNA in situ); (embryonic stage 15, RNA in situ); 4 more
- vap: (embryonic stage 12, RNA in situ); (embryonic stage 11, RNA in situ)
- velo: (embryonic stage 12, RNA in situ); (embryonic stage 11, RNA in situ)
- Vha68-1: (embryonic stage 11, RNA in situ); (embryonic stage 12, RNA in situ)
- Vps24: (embryonic stage 16, RNA in situ); (embryonic stage 14, RNA in situ); 2 more
- wake: (embryonic stage 15, RNA in situ); (embryonic stage 13, RNA in situ); 2 more
- wech: (embryonic stage 12, RNA in situ); (embryonic stage 11, RNA in situ)
- wit: (embryonic stage 15, immunohistochemistry) PMID:11856529; (embryonic stage 16, immunohistochemistry) PMID:11856529; 3 more
- Wnt4: (embryonic stage 15, RNA in situ); (embryonic stage 13, RNA in situ); 2 more
- wrapper: (embryonic stage 16, RNA in situ); (embryonic stage 14, RNA in situ); 2 more
- WRNexo: (embryonic stage 13, RNA in situ); (embryonic stage 16, RNA in situ); 4 more
- wry: (embryonic stage 16, RNA in situ); (embryonic stage 15, RNA in situ); 2 more
- x16: (embryonic stage 11, RNA in situ); (embryonic stage 12, RNA in situ)
- XNP: (embryonic stage 11, RNA in situ); (embryonic stage 12, RNA in situ)
- ZAP3: (embryonic stage 11, RNA in situ); (embryonic stage 12, RNA in situ)
- zf30C: (embryonic stage 12, RNA in situ); (embryonic stage 11, RNA in situ)
- zfh1: (embryonic stage 12, RNA in situ); (embryonic stage 13, RNA in situ); 4 more
- zfh2: (embryonic stage 11, RNA in situ); (embryonic stage 12, RNA in situ)
- zld: (embryonic stage 11, RNA in situ); (embryonic stage 12, RNA in situ)
- Zn72D (Zinc-finger protein at 72D): (embryonic stage 15, RNA in situ); (embryonic stage 16, RNA in situ); 2 more
- Zw10: (embryonic stage 12, RNA in situ); (embryonic stage 11, RNA in situ)
- zyd (zydeco): (embryonic stage 13, RNA in situ); (embryonic stage 16, RNA in situ); 2 more

Identifier: FBbt:00005675
Parent terms: is a neuron
